GO term: negative regulation of penile erection
Species: Mus musculus
Database: Gene Ontology annotations
Description: Any process that stops, prevents, or reduces the rate, frequency or extent of penile erection. Penile erection is the hardening, enlarging and rising of the penis which often occurs in the sexually aroused male and enables sexual intercourse. Achieved by increased inflow of blood into the vessels of erectile tissue, and decreased outflow.
Identifier: GO:0060407
Parent terms: is a negative regulation of multicellular organismal process; is a regulation of penile erection; is a negative regulation of reproductive process
Regulates: negatively regulates penile erection
Aspect: biological process
Evidence codes: IMP mutant phenotype

Genes annotated directly (1):
- Ada (adenosine deaminase): acts upstream of or within, IMP (negatively regulates penile erection) PMID:18340377
